# negative regulation of cellular respiration

Organism: Homo sapiens
Source: Gene Ontology annotations
Aspect: biological process
Evidence codes: IBA biological aspect of ancestor; IMP mutant phenotype

Any process that stops, prevents or reduces the frequency, rate or extent of cellular respiration.

Genes annotated directly (2):
- ETFRF1 (electron transfer flavoprotein regulatory factor 1): involved in, IBA
- TRAP1 (TNF receptor associated protein 1): involved in, IMP PMID:23564345

Further genes annotated to more specific terms (9):
- ACTN3 (actinin alpha 3)
- COXFA4L2 (cytochrome c oxidase hypoxia associated subunit FA4L2)
- MIR210 (microRNA 210)
- MLDHR (mitochondrial lactate dehydrogenase regulator)
- MLXIPL (MLX interacting protein like)
- PPIF (peptidylprolyl isomerase F)
- RHOA (ras homolog family member A)
- SNCA (synuclein alpha)
- TNF (tumor necrosis factor)

Identifier: GO:1901856
Synonyms: down regulation of cellular respiration; down regulation of oxidative metabolic process; down regulation of oxidative metabolism; down-regulation of cellular respiration; down-regulation of oxidative metabolic process; down-regulation of oxidative metabolism
Parent terms: is a negative regulation of metabolic process; is a regulation of cellular respiration
Regulates: negatively regulates cellular respiration
Child terms with annotated genes: negative regulation of oxidative phosphorylation (10)
